# sperm head-tail coupling apparatus

Organism: Drosophila melanogaster
Source: Gene Ontology annotations
Aspect: cellular component
Evidence codes: IEA electronic annotation

A centrosome-based structure consisting of two cylindrical microtubule-based centrioles and associated components which anchors the flagellum to the sperm head.

Genes annotated directly (1):
- CG14079 (uncharacterized protein): located in, IEA

Identifier: GO:0120212
Synonyms: head-tail coupling apparatus
Parent terms: is a cellular anatomical structure
